Gene set: PMC9842679-41421 2022 490 MOESM6 ESM.xlsx-CM up-Table S5 Differentially Expressed Genes In Each Cell Type Between HCM And HEALTHY Multiple Sheets
Species: Homo sapiens
Database: Enrichr library Rummagene signatures
Study: PMC9842679
Set type: gene sets mined from supplementary tables of open-access papers
Resource: https://rummagene.com/

Labelled up (1991):
FOXO3, RPL36AL, NSUN7, CCDC28B, IL5, CFAP100, HSPA1A, POLR3G, MYO5B, ISLR, POLR2L, IER5L, TMEM184A, THY1, VWDE, FABP3, CNGB3, CASP4, OR5K1, NUDCD2, HARS2, FARP1, FZD4, RNF7, SLC25A41,
ITPRID1, MAP3K21, DCP1B, F8A1, COL9A1, CRIP1, HSD17B10, TSPYL6, REX1BD, SPATA6L, PPP1R3D, MT1X, MKRN2OS, SLC75A1, PDE6B, H4C5, MRPL41, LRRN1, LRATD2, KRTCAP3, TMEM179B, BTG1, FBXL13, RPL10A, ITM2A,
RPS24, CHCHD2P9, WIPF3, EXOSC8, MEST, MICOS10, NDUFS3, CATSPER2, UGT2B11, VTCN1, DAZAP2, FAM89B, ATP5MC1, RGS14, TMEM35B, PPFIA2, IFITM2, BHLHE41, GPSM2, SLC18A2, RRS1, CPLX1, ENPP4, SUMO3, RAI14,
PPP1R14A, CTSH, SPARC, SMIM18, BRSK1, NRIP2, CHML, SLC44A5, OLFML1, KCNJ6, TMEM256, COL6A6, DNAJC19, FABP4, TF, STRADB, EFEMP1, TAFA4, MZT1, H4C13, COL10A1, TMEM126A, NDUFA13, HLA-DRB1, CTSF,
NDUFB4, FABP5P3, YWHAH, VIM, TMED1, CD44, NDUFA11, PHB1, HCFC1R1, RPS13, MT-ND2, GCNT4, TEX9, ANTKMT, WDR83OS, SLC47A2, CCDC107, GML, GNG8, VMA12, SLC35F4, PSTK, OCIAD2, AMN, ULK4,
HBEGF, HTR2B, RPL29, MNS1, SRCIN1, DLEU7, ATP5F1E, HINT1, POLR2J3, RSL24D1, DUOX1, DEPP1, DRAP1, PHF23, RPL11, ENTPD3, PI16, ISCU, THAP11, SLC16A3, SPATA4, APH1B, TRIB1, ELK3, BEST2,
F2R, GLIPR1L1, KBTBD7, NDUFC2, RAN, MINDY4B, UGT2B4, HPGD, CDHR5, FMC1-LUC7L2, NAP1L2, SYNGR2, NKAIN3, OVOL2, PYCR2, OR2L8, CEACAM7, ATP5F1EP2, CCL21, MT-ND4L, COX5B, FLG2, DNAAF3, CREB5, IQCC,
EGR1, COPS9, PSMC5, VAT1, MAPK10, PSMC3IP, NUDT15, RPS16, HLA-DRB5, TACR1, SULT1A3, ADAMTSL5, SYT2, IGSF8, TMCC3, NAP1L5, SERPIND1, ATP5MC3, GPR161, IL31RA, FAM151A, LETM2, HRAS, CMTM2, SLC39A3,
ZDHHC12, LGALS3BP, POM121L2, HMGN2, CARHSP1, PPP1R16A, NT5C1B-RDH14, GAPDH, SLC39A5, CGGBP1, CCDC175, BLOC1S4, CRYAB, NFE2L3, NECAB1, HIGD1A, PPIF, AP1S1, PIK3IP1, SLC24A1, DHRS7, SPAG17, CNP, NPPA, DDX18,
PINLYP, UPK1B, RPL30, KCNIP1, CYP3A43, EFHD1, SLC46A1, MGAT4B, YBX2, RPS7, TCEAL8, CDH20, SCNM1, GSTO1, HS3ST3A1, RRAGA, TRAPPC1, GLRX, PLEKHN1, GYPB, DSG1, ANKRD34A, ZNF880, MRPS2, RGS13,
KCNH7, BMX, TMED9, MAP2, RBM4B, RBKS, CAV2, SFR1, PHLDB2, TUBA4A, CFAP126, GPR82, PFKFB1, RD3L, CHCHD5, SNAPC2, TNN, EPX, DBNDD2, KRT18, NRXN3, CFAP52, RBP1, BANF1, ELMOD1,
CYP2J2, ALG10B, SNED1, TPI1, RABGGTA, RPS25, DISC1, NDUFAF8, PAPPA2, ANKRD34C, FAM186A, FLT4, ANGPTL1, GCC1, SLC24A2, NDUFA1, PGRMC1, RAD54L, TMEM115, S100A1, NUDT14, MAP3K7CL, ZNHIT2, EOLA2, RBIS,
ILK, BUD31, RPS3A, FBXW10, PSMB4, BMAL2, TRMT10C, ARHGEF38, EMD, SMCO2, NEK11, UCN, KRTAP10-12, PTRHD1, SCIMP, NIPSNAP3B, UQCR10, ECM2, COMMD8, TUBB, GCHFR, SSUH2, C1QTNF6, TOMM5, ULBP1,
KLHL34, PRC1, NHP2, CCDC39, TNNC1, CKS2, RTL8A, IL18, NME1-NME2, MYORG, SLC13A4, ZKSCAN3, MT-ND5, LAMTOR2, PPL, PFN1, DNAJC22, HSPA1B, BMP2, MEA1, GLP1R, JUNB, CTSV, FZD2, TMEM160,
HPGDS, RPL37A, H4C15, ACADL, PHF21B, GRN, ITGA2, TRIM47, CMTM3, LRWD1, PNMA1, ID1, DOK5, OR2T8, STAR, RANGRF, CCDC121, MRAP, ITIH2, PPP1R14B, DLK1, HLA-DRB4, COA3, OGFRL1, KNG1,
EDDM13, MESP1, CHMP2A, OVCH2, AMPD1, HLA-DQA1, CYC1, NPNT, TCERG1L, CPVL, TMEM141, MCL1, NUDT1, GJA1, IFI27L2, UNC5D, COMMD3, CHRNG, INAFM2, ATP13A5, RAB32, SNCA, PRSS51, KIF22, SPR,
RHOB, TMEM43, PPP1R3C, TMPRSS11D, CAPN9, ODAD2, RTN4, LRRTM3, ATP5MF, TMA7B, ART5, TMEM74, HESX1, PCBP1, KCNJ13, DDT, RPLP1, COCH, FSTL3, RPSA, LRTOMT, GEM, CNBD2, RPS19BP1, RPS18,
KRTAP10-2, CDH17, GPR17, GNAT2, SEC61G, MPP4, PYURF, PKDREJ, NIPSNAP3A, MGAT2, RPLP2, SLC27A6, TINAGL1, PTPRT, LRRC10, PRB4, FAR2, HLA-DQA2, BEX2, TAF9B, FMC1, HSD11B1, EIF2B2, ERC2, EEF1A1,
ACAP1, GPR18, NKX3-1, UQCC3, SNN, IFI27, ADGRG2, HRK, PCDH15, TAC4, APRT, DEFB131B, KRTAP10-6, BDNF, STC1, SULT1A1, SPCS1, FMO5, HYAL4, TIMP1, EEF2, ASPN, JSRP1, TZMP1, ACOT2,
IRF2BPL, MEIOC, EOLA1, ASPM, SYCP3, DOK4, RPL26, COPS8, FADD, SEMA6A, ZNF213, OMD, MTCP1, GABRR1, TGFB2, PHF24, SLC6A7, PON1, PGLYRP1, MCM4, B3GALT6, RANBP2, GPR176, CXCR6, KRTAP10-3,
ADAM29, FRMD4B, OST4, SDF2L1, SEZ6, HSPB3, UBA52, PKD2L2, RPL7, GLMP, PROS1, THBS2, KLHL35, PLK2, TUFM, ACTC1, TMPRSS11A, TEX52, BEST3, KLF5, AGMO, GADD45A, TRAF3IP3, RPL3, AKAP5,
GIMAP7, HSPB2, ASPHD1, ZC2HC1C, TMEM203, ATP6AP1, RPL34, RPL22L1, EIF1, IER5, TRAPPC2L, CHMP4C, TAGLN2, RAMP2, PTP4A1, EID1, MIF4GD, SPINK7, MAMLD1, TRIAP1, RIPOR2, RUNDC3B, HJV, NDN, PRG4,
APOA1, MRPL36, PPIC, HIPK4, SOX9, ZFP36L1, CXCL12, RPS28, SMPD3, TTLL7, TNFRSF12A, TMEM269, ZNF597, GRM3, RPS26, TMEM44, ZCCHC3, UQCC4, GNPDA1, TOMM22, IQCH, NKG7, SERPINE3, MGLL, MATN2,
HERPUD1, RND3, TIMM17B, MRPL16, RPL27, FBXL15, COA8, MASP2, OR2L5, NKAIN4, ATP2A1, KLHDC8B, TIMM13, TOR4A, POLD4, MSMP, NDUFA2, NEURL1, BGN, RPS9, IFIT2, GPX8, MYO1H, AQP11, SPSB2,
TYMS, RPL18A, MRPL50, NDUFB11, CBY3, OIP5, MRPL54, FUOM, PLK4, CFL2, BCL2, AKR1D1, NUDT8, SLITRK4, MRPS26, CYS1, PERP, CCDC198, MTLN, OR3A1, H4C11, MFSD6, BAMBI, RPL27A, SMG8,
PFDN6, STEAP1B, TTC36, SEMA3D, PRSS48, KRTAP10-4, CYB5R2, ZBTB42, BORA, TUBA1B, PAX8, RPS21, DCDC2B, LIX1, RTL8B, DUSP15, LRAT, TMA7, GP1BA, HMGN1, SKA3, CHAC2, RAD51AP1, BBS10, MT-CO3,
EIF1B, MAP7D3, GPR22, SRI, CAPN12, RPL21, MMP23B, FGL2, PNCK, AMMECR1, CNTN2, MRFAP1, CPHXL2, SLC28A3, CEACAM5, RPL28, TSEN34, CD9, PCGF1, SLC7A13, ITM2B, NME9, RPS27A, OR2T33, LAMTOR1,
MYOC, OMG, TMEM191B, BRD3OS, ZBTB14, CCDC152, PPP2R2B, LRRTM2, PEX12, MRPL55, SULT1C3, MLX, MT-ATP6, TIMM8A, GPR183, ARHGEF39, SCO2, RPL7A, GPR34, RPL13A, VTN, COX14, MRFAP1L1, MRPL40, NME2,
RPS20, TMEM139, PROCR, DNAI2, H4C1, H4C8, F10, ADGRL3, ULBP3, APLNR, SIGIRR, OR2L3, LCA5L, KRTAP10-1, TUBB4B, CRYBA1, TCEAL3, H4C12, FBLN1, FSIP1, HMGA2, MAGEE1, COX6A2, LSM10, ABCC4,
G0S2, ATP5PD, NDUFB10, TXNDC17, MROH9, SUPT4H1, ILDR2, RPS15A, PDZK1, RAPH1, LAMTOR5, GABRA3, MRPS7, CC2D2A, TP53RK, GRID2, ANXA10, ENY2, LYSMD2, CMC4, EXOC6B, NDUFB7, PPDPF, COPRS, CBR1,
CCDC85B, H2AC8, EVI2A, FOXO6, LYG2, IFIT3, CPHXL, CAVIN2, SPDYE4, HEYL, WDR88, HMGCS2, EXOSC4, ASTE1, ASB18, FRAT2, ANAPC11, CD63, TAF10, TINF2, ARL14EPL, IGFBP2, IL7, UQCRFS1, CLDN20,
KCNH1, SMIM29, FGF2, GLRB, MID1, KCP, ANGPT2, RPS27, AWAT1, B3GAT2, PROKR2, ARSJ, BPGM, VAMP5, SLC51A, UQCRB, OR5K2, NUF2, TSPYL5, SLC22A7, FAM217A, NT5C, CYP51A1, TMEM243, BTBD6,
YIF1A, ADAMTS16, PTGDS, CNNM1, GNG5B, TSR3, ST6GALNAC5, C1QBP, H1-2, SMIM15, H2BC26, TMEFF2, TUBA1A, ACAA2, LGALSL, AGMAT, RPS23, HMGB3, GDPD2, POLR1G, ENKUR, AJUBA, BTF3, ACOT4, THBD,
TMSB4X, MGAT3, MOCS3, NDUFS5, DHCR24, C5AR1, EVA1B, ABT1, H3-5, PLCE1, NEU1, MRPL46, MYRIP, CCDC71, MYL12A, PHYHIPL, STMN1, PDCD2, ADAMTS1, SAT2, TMEM205, MRPL43, H3-3A, PDC, RRAS,
MLLT11, CARD14, OVOL3, LDHAL6A, ATP1A4, CITED4, UBC, NTRK2, RPP25L, RPL31, GRIA4, ATRAID, PET100, FAU, CHST14, DPYSL3, IGSF6, LYSET, CYSTM1, SYT9, GYPE, LSM3, ICMT, TRMT112, MRPS34,
TOMT, PSMB10, LACC1, NDUFA6, SLC30A1, RPL37AP8, CDKN2B, JUND, SMIM35, RHBDF1, CHCHD2, XIRP1, CTSO, GPX4, PPP1R1B, SOX10, APC2, NPPB, SLN, MCAM, TRPC5, PANX1, SEZ6L, CRIP3, CDKN2C,
PDLIM3, POP5, MCOLN3, RASSF9, CLN5, FILIP1L, CEACAM3, SLC23A1, KLHL10, GCSAM, TCAP, SPATA21, LDHAL6B, TUBB6, GADD45B, CASP5, ACKR4, ALK, PRELID1, NXPH4, COX8A, CLEC11A, GLS2, HYAL2, HEXIM1,
SLC16A8, MPC2, CD14, ODC1, ALDOA, NATD1, UBE2U, PGAP4, PIGW, KRTAP10-10, GLT1D1, ACSM5, PTPRO, SOX15, ZXDA, RBP2, UBE2M, LXN, RPS2, PNRC1, NAGS, LHX4, SULT1A4, ARF5, MYLK,
RPL6, SLC52A3, NDUFA3, LRTM3, FSIP2, KDELR2, SLC15A5, PRICKLE2, CLU, ATP5PF, EMC4, PAQR3, TMEM54, TMEM176B, TIMM8B, H2AJ, CNTFR, SPCS3, IDH3B, DBP, SSPN, GHITM, PZP, F8A2, CASP1,
NXPE4, DUSP28, P4HA3, JAGN1, UGT2B15, SLC30A2, RPL26L1, H4C9, TIMM10, DEFB131A, GABARAPL2, TRPV3, TPGS2, COX7A1, CBX8, SLC43A2, NKX2-6, SELP, GABARAP, OPN1SW, STX19, PLP2, MAGEH1, SMDT1, MRPS15,
TP53INP2, NDUFC2-KCTD14, COX7C, DLGAP1, SVIP, SNRPB2, FER1L5, CXCL17, DCHS1, PHLDA3, RPS27L, RXFP2, SRPRA, RHBDL2, MSRB1, UQCRFS1P1, ATP5F1B, EMC6, FAM43A, WDPCP, ARID5A, CLDN2, RPS15, FAM186B, PLPP6,
TMEM86A, SLC3A1, CEACAM4, RNH1, SBDS, TKTL1, TEX14, TRAPPC5, EPHA4, MRPL24, MYH11, TOMM6, GUCY2C, TFAP2C, TMED7, AGBL5, MYADM, SYF2, ATP5MJ, MICOS13, LIMA1, CCDC74B, SEMA5B, MYL11, OR2L2,
POLR2I, HEATR4, GRIK1, NDC80, BTG3, HHIP, APOD, ZBTB32, MAK, KRTAP10-8, RPL38, ADO, PSMB8, UROD, AMZ1, P2RY1, KCNJ10, SHOC1, LYNX1, SERTAD1, PCK2, RPS11, AOC3, ID4, ECHS1,
MOAP1, ENO4, TM4SF1, CAVIN3, PDCD1LG2, STUB1, P2RX1, PSG1, CDCA3, MAP3K12, RNF181, CIART, RPL35A, RNASEK, GGACT, DERL3, TMPRSS11E, KRTAP10-9, KCNK13, SLC26A7, SERPINE1, RPL23A, SLC47A1, SULT1A2, ATMIN,
SRP14, SEC11C, CSTF2T, TSACC, CRISPLD1, MYOT, MT-CO1, PSENEN, KCNC1, APEX1, SLC24A5, UCHL1, TRIL, DIAPH3, GSTP1, COX6A1, TMSB10, RAB11A, POLE2, IL12RB2, ENPEP, EEF1B2, GYPA, IGSF23, SV2C,
ID3, EIF5A, RPS6, UGT2B28, CLDN5, SELENOK, FABP5, SFTPD, H2AC4, PRDX5, FIBP, PEBP1, PIK3C2G, STAT4, HPCAL4, COX4I1, CLIP3, DYNLRB1, SURF2, PSG7, ZKSCAN4, CARD19, PRDX2, GMFB, BEX1,
HACD4, A1CF, PHOSPHO1, AQP9, NT5E, CLIC1, SLC10A1, GPA33, CLDND2, KDELR3, EID2, BTBD18, FANCF, ALG10, ABI3BP, IGSF10, SCGB3A2, HINT2, SLC46A2, MT-ND6, TEAD4, BEX4, KCNMB1, TCF24, CUTA,
UBL5, ALKAL2, S100A10, TRIM17, GPR61, OGN, S100A13, TUSC2, CRMP1, TPT1, DUXB, LY86, BBLN, HMGB2, GLIPR1, NDUFB2, GATM, PAGR1, POLR2K, ABCB4, RPS10, RPLP0P6, NAA38, TTC23L, H4C14,
RFK, ZNRD2, ADAM18, CCDC136, ANKRD53, TMEM208, B3GNT9, HAUS3, UTS2, MT-ND4, TCEAL9, SCHIP1, GNG11, CUX2, AMIGO1, RANBP6, GPR87, MEP1B, BRF2, TBCC, GNRHR, GAPDHS, H2AZ1, COX7A2, DEGS2,
FZD1, RAP2A, UBB, DAPP1, TAX1BP3, PPP1R36, PARPBP, SNRNP25, PRADC1, FTH1, MRPL11, SCN4B, CABYR, OPRK1, TSPYL1, B3GALT5, CATSPER1, NPRL2, PAX6, ZBTB24, LAGE3, CD164, FCGR1BP, DUSP23, MYL2,
KLF11, ERCC6L, CFL1, PCDHB5, CBR4, FBXW10B, MAGED2, ISCA2, LRTM1, ANAPC13, ACSL6, H1-10, XRCC3, CELA2A, PIP4P1, PTPN7, CDKN2A, SPON1, AURKAIP1, CIAO2B, RPL23, SAYSD1, KRTAP10-5, TP73, TMEM237,
MS4A5, RPLP0, SERF2, PSMB6, FMOD, DYNLT2, RPS19, PSG8, MIF, SGCE, SH3BP5, KLHL4, FICD, DNAJC5B, KBTBD4, COL17A1, CNTD1, NOVA1, PSME2, FHL1, SSR4, TPM3, HSD11B2, PLXNC1, CNMD,
SEMA4G, LRRC19, TMEM191C, LPCAT2, PCSK1, YOD1, SMCO3, HAND1, TMEM219, PLN, REEP2, CD81, UGT2B10, RFX4, SOX18, CTSL, MUSTN1, BACH2, CRTAC1, GLYAT, SYVN1, RASL11B, ARL2, ABCC8, FGF13,
ELOB, MBLAC1, CST3, DCTN3, MUC6, MT-ATP8, PSG3, NANOS1, OR3A3, RAB26, PDE6C, RHCE, THBS1, SLC40A1, LHFPL5, DBI, CD160, LENG9, PHB2, FCGR1A, CC2D2B, THAP7, DDIT3, PAQR4, RPL8,
NR1D1, DBN1, OLFM3, RPS5, F8A3, SERINC4, ARG1, PHLDA1, EXT1, ZNF414, B3GNT8, DALRD3, SLC25A5, C1QL3, RPP21, OAZ1, PSG9, RNASEH2C, PRKCQ, PAICS, BEX3, NIPAL4, DYNLT3, DNPH1, MB,
MRPS12, HS3ST5, SYTL5, CCN6, SCAND1, KCNC4, SDR42E2, RNASE1, SLC25A1, MRPL34, RPS14, IRX6, RAB24, PGAM1, RPS17, NPR3, GPC1, S100A6, ARG2, RPL14, CSRP1, GNG5, CENPX, CEBPB, POMC,
H4C4, GPD1, TCEA2, ESYT3, CTSD, CCDC179, IFI30, KRT23, TIPE3, CYP26B1, BCL2L2, USP51, ZPBP, TOMM7, RARRES1, COX7B, MYL7, CDH5, HIGD2A, TMEM134, ADH4, PRELP, SPINK13, SLC7A6OS, APOE,
OGDHL, DNAJB9, H4C16, SPINK6, NAXE, SF3B5, GDAP1L1, TAF7, DNAJB7, INHBA, SLC35A4, PLD5, SFRP4, TAGLN, SYNC, TYRP1, LIPT2, ABITRAM, FTL, MTURN, SOCS1, EIF5AL1, CCDC74A, RGS20, XIRP2,
ERICH5, ZNF423, ALDOB, NNAT, KLF10, POLR1H, SPACA5, CYP3A5, RPA3, KCNV2, COX7A2P2, NRARP, TM7SF2, SCRG1, ARAP2, FZD7, SLC35B2, SRXN1, GFER, ART4, SLC9C1, H2AC18, ACOT1, MT-ND3, SLC28A2,
ZNF483, PGAM4, MMP25, UNC80, ORMDL2, DDR1, SSBP4, MRPS24, HTR4, SERPINB1, FLRT1, GRM8, DDTL, H2AC25, ZC3H12A, ORMDL1, PRB2, GABRA2, IMP3, NUDT17, LGALS1, MYG1, CEMIP, EDA2R, SLC26A5,
LRRC4, ADAMTS8, FAM241B, PDRG1, TPT1P8, TMEM176A, FNDC9, EEF1A1P5, TCF7, HNF4A, HIGD2B, ALDH1L2, TCEAL5, SYNPR, CTHRC1, S100A11, RNASE10, POP7, STEAP1, RPL9, GCNT7, STK16, PIGO, CLP1, AGT,
MLANA, PRELID3B, COXFA4L2, RCE1, ATP5IF1, MRPL9, CD74, PP2D1, LSM5, KRTAP10-11, RASGRP1, LRRC3, FSCN1, GLRA1, MRPL51, CCDC63, MT-CYB, CRLF1, CCDC150, TUBB1, CDKN1C, TP53I11, DSEL, FAM216B, ARHGDIG,
TMEM80, TXNIP, EVI2B, KCNA4, CMKLR2, RPL39, ATP6V0C, UBXN1, PRB3, DDX20, GSDMC, SERPINF1, CEACAM6, SAP18, UQCR11, TMEM258, BRINP1, MT-ND1, GPX7, CZIB, KIF1A, ZXDB, TGFB3, PPP1R1A, PHPT1,
CELA2B, MORN2, FAM25G, UGT2B17, PCYOX1, YRDC, CNTN4, RPL36A, KLHDC9, MYOZ1, PRH1, SLC16A4, GLA, INSYN2A, FHAD1, CDK2AP2, SLC44A3, TYMP, NIF3L1, UCP2, DUSP8, SNAPIN, POLR2J, LRP1B, PPP1R17,
ATP5ME, TMEM109, CKB, LEF1, MIEN1, DGAT2L6, PSG6, RHOC, ANKS4B, ITM2C, DMAC1, NHLRC1, DSC1, SSNA1, TOB1, SLC9B1, CCN1, CALM3, CISD3, NR0B2, NXPH3, PPP1R42, TEX55, ALYREF, S100A4,
NT5C1B, ITGAD, KRT10, PSG4, TMEM70, MT-CO2, MTMR7, MFAP4, RPL12, SOD3, HHIPL1, NXT1, HSPB6, TIGD2, SYN3, CD27, CENPA, ACP2, FLRT3, RHCG, OTUD1, GPM6B, TSLP, UBL4A, NLRC3,
CDSN, UGT2B7, LRRC9, GPR27, CHAD, FRAT1, CALR, HSD17B8, ANKRD1, ADAM2, PRSS23, HRNR, AIPL1, SPATC1, MYBPHL, INMT, VGLL2, PDZK1P1, ERAP1, APOBEC4, RPL19, DOLK, CCDC196, NME2P1, SLC22A4,
PCDHB14, SURF1, S1PR1, CDH8, IRF1, CCN2, CYP1B1, SRSF8, MT2A, B3GALT4, GRIA3, ARMCX3, NLRC4, FAM25C, ANGPTL7, MYL12B, SMPD2, CBR3, ARL4A, H4C6, SLC25A4, INSL6, OSGIN2, OGFOD2, COMMD2,
PCBD1, SPACA5B, MAF1, CDH12, CCNC, IFI27L1, GPER1, PTPMT1, NDUFAF3, TCEAL7, MMP21, SMIM26, PCDHB15, SCX, ADRM1, GMPR2, NOP10, YDJC, AEBP1, C4BPA, TGFB1, RGS17, RPL13, ATP5MK, SCN10A,
PPP1R3G, FAT3, THEM6, MGP, TMEM167B, HSPA8, NMUR2, PSME1, B4GALNT1, GRM6, C1QTNF7, MED12L, FXYD1, NDUFB9, KBTBD13, TACR2, DPM3, RPL4, MISP3, CDPF1, SLC39A1, SIGLEC15, RPL24, ORMDL3, SLC7A14,
STBD1, DDX60, H1-4, KLHL14, PDLIM4, SOD1, FAM184B, MARCOL, ANXA1, CNPPD1, UQCRQ, BST2, ROMO1, TNFRSF11B, NUP62CL, RPS26P11, NODAL, CREG1, SEMA4C, CSTB, CEACAM1, B2M, TIMM10B, IFITM3, CLEC14A,
PRCD, MIXL1, PLET1, PCDH20, P3H2, BORCS6, SLC61A1, TPRG1L, ACMSD, TSPAN31, IRF2BP1, RPS4X, PRB1, RPS8, H4C3, OSMR, CYCS, WEE1, BCL2L14, ELOVL1, FAM13C, TIGIT, MPV17L2, GTF3C6, NPC2,
PFDN5, KRT8, POLE3, CLCF1, ZBTB33, GADD45GIP1, ZNF605, MEGF11, MYCBP, GAD2, MCF2, CACNA1B, MCM6, LRRN4, LYNX1-SLURP2, DYNLT1, MAFK, SDHAF1, PDK4, GHDC, GUK1, VPS37D, NUPR1, RAD51, BAIAP2L2,
RNF32, COX17, FREM3, LENG1, ZSCAN29, ACKR3, PRH2, ZNF593, SMIM1, NOTUM, CYB561D2, ACTA2, ABHD14A, SPAM1, TMED7-TICAM2, ID2, MMP24, TAP1, SERPINI2, TOR2A, ATP6V1F, GATA1, ASB12, FAM81B, ANKUB1,
DDAH1, CX3CR1, CA1, AIP, H4C2, RPSA2, ADAM19, RPL17, RPS12, SULT1C4, HPS6, ERICH6B, KIAA1549L, LPAR6, FUT9, TM2D2, PAK1, HDDC2, SLC51B, H2AC20, FAM110D, TMEM185B, SLC39A6, IHO1, SLC25A35,
DNAH11, ST8SIA2, HAX1, HLA-DRB3, HEATR9, H2AC21, CRYBG1, GFAP, PRRT3, TPST1, HSPA5, ECT2L, RNF26, DRC2, ULBP2, ALDH1B1, HSPA2, DEUP1, FGFRL1, ACTA1, CNKSR2, IMP4, PDZD9, OR2T12, SNAP91,
CALB1, TMEM147, EML6, ALKBH7, ATP5PO, P2RY14, CFD, EMC10, RTL8C, CHAC1, LGI1, SLC6A6, CPNE9, ATP6V0B, DDX28, COXFA4, FAM25A, FITM1, RPL32, AGBL3, TSTD1, RPL15, DNASE2, CHN2, SLC39A13,
AJM1, LUM, PRDX1, CHCHD1, GPR160, MED11, ZNF428, TUSC1, TSHR, IGFBP6, CAMK1, RABAC1, CLSTN2, ANXA13, H2AC19, FAM32A, RPL18, APH1A, MMP2, B4GAT1, HSPE1, KCNMB4, HLA-DRA, TMPRSS12, PDZD11,
NAP1L3, COPS5, RNF113A, ABHD11, PDE5A, IER3, GSG1, TOE1, ATP8B1, PLP1, CDKN2D, RHD, PAPPA, GSTZ1, CACNG1, STXBP5L, HIGD1B, SCN3B, EIF3G, SGSH, ALOX12, MRPL17, SEC14L2, POLR2J2, MRPL57,
PQBP1, C1GALT1C1, RPL36, MTFR1, SLC16A6, NCBP2AS2, HES1, TMEM47, SLC38A4, TMEM266, ARL13A, CFAP92, MRPL53, ADM, SEPHS2, GPX2
